Kinase: SGK3 (serum/glucocorticoid regulated kinase family member 3)
Species: Homo sapiens
Database: PTMsigDB
Category: kinase substrate sites from in vitro kinase-to-phosphosite screens

Substrates and sites (121):
- PRRC2B (proline rich coiled-coil 2B): S1132; S779
- PDAP1 (PDGFA associated protein 1): S57; S60
- Q58FF6: S34
- EEF1D (eukaryotic translation elongation factor 1 delta): S40; T125
- METTL1 (methyltransferase 1, tRNA methylguanosine): S27
- HNRNPR (heterogeneous nuclear ribonucleoprotein R): S426
- NSFL1C (NSFL1 cofactor): T73
- APC (APC regulator of Wnt signaling pathway): S1760
- Q5VTE0: S224; T226; T227
- PLS3 (plastin 3): S339
- SLK (STE20 like kinase): S340
- TBC1D4 (TBC1 domain family member 4): S688
- IFRD1 (interferon related developmental regulator 1): S14
- IFI27L1 (interferon alpha inducible protein 27 like 1): S5
- FXR2 (FMR1 autosomal homolog 2): T610
- MAP3K20 (mitogen-activated protein kinase kinase kinase 20): S567
- KRI1 (KRI1 homolog): S93
- ACTN1 (actinin alpha 1): T50
- MAP3K7 (mitogen-activated protein kinase kinase kinase 7): S412
- HSP90AB1 (heat shock protein 90 alpha family class B member 1): S164; S452
- PRDX2 (peroxiredoxin 2): S112
- ARFGAP3 (ARF GTPase activating protein 3): S323
- CNOT12 (CCR4-NOT transcription complex subunit 12): S1620
- ACTN4 (actinin alpha 4): T69
- DUS3L (dihydrouridine synthase 3 like): T240
- USP8 (ubiquitin specific peptidase 8): S716
- SRRM2 (serine/arginine repetitive matrix 2): S1539; S1101
- TIMM8A (translocase of inner mitochondrial membrane 8A): S94
- UBAP1 (ubiquitin associated protein 1): S207
- DIDO1 (death inducer-obliterator 1): S1456
- Q6A1A2: S214; T218
- PDCD4 (programmed cell death 4): S76
- NKRF (NFKB repressing factor): S618
- ARFGEF2 (ARF guanine nucleotide exchange factor 2): S277
- SF3A1 (splicing factor 3a subunit 1): S506; S508
- IRF2BP2 (interferon regulatory factor 2 binding protein 2): S455; S457
- DNAJC8 (DnaJ heat shock protein family (Hsp40) member C8): S81
- NAMPT (nicotinamide phosphoribosyltransferase): S472
- RPL4 (ribosomal protein L4): S55
- ARFIP2 (ARF interacting protein 2): S222
- GLCCI1 (glucocorticoid induced 1): S223
- PUM1 (pumilio RNA binding family member 1): S683
- OFD1 (OFD1 centriole and centriolar satellite protein): S859
- SRSF6 (serine and arginine rich splicing factor 6): S297; S299
- TKT (transketolase): S439
- SEPHS1 (selenophosphate synthetase 1): S6
- STIP1 (stress induced phosphoprotein 1): T145
- RBM39 (RNA binding motif protein 39): S314
- CAPN2 (calpain 2): T464
- RPL29 (ribosomal protein L29): T155
- SQSTM1 (sequestosome 1): S24
- PKM (pyruvate kinase M1/2): T95
- RPS28 (ribosomal protein S28): S23
- EIF4B (eukaryotic translation initiation factor 4B): S406
- CRIP2 (cysteine rich protein 2): S115
- PROSER2 (proline and serine rich 2): T45
- CTTN (cortactin): S322
- MTHFD1 (methylenetetrahydrofolate dehydrogenase, cyclohydrolase and formyltetrahydrofolate synthetase 1): S490
- SERPINB1 (serpin family B member 1): S72
- PRDX3 (peroxiredoxin 3): S181
- RPRD2 (regulation of nuclear pre-mRNA domain containing 2): S1032
- POLR1A (RNA polymerase I subunit A): T1487
- HNRNPM (heterogeneous nuclear ribonucleoprotein M): S594; S598
- ACACA (acetyl-CoA carboxylase alpha): S1762; S1766
- SRSF3 (serine and arginine rich splicing factor 3): S5
- GTF2F1 (general transcription factor IIF subunit 1): T156
- MYO1E (myosin IE): T935
- ACLY (ATP citrate lyase): S656
- ZMYM4 (zinc finger MYM-type containing 4): T118
- SDF4 (stromal cell derived factor 4): S357
- GTF3C1 (general transcription factor IIIC subunit 1): S1865
- MTA2 (metastasis associated 1 family member 2): S433
- PDE3A (phosphodiesterase 3A): T311
- CEP170 (centrosomal protein 170): S881
- LRPAP1 (LDL receptor related protein associated protein 1): S137
- ARID1A (AT-rich interaction domain 1A): S1182
- MACF1 (microtubule actin crosslinking factor 1): S2362
- PRDX1 (peroxiredoxin 1): S126
- PSMA6 (proteasome 20S subunit alpha 6): S98
- PPIA (peptidylprolyl isomerase A): T157
- RIC8A (RIC8 guanine nucleotide exchange factor A): T440
- NME1 (NME/NM23 nucleoside diphosphate kinase 1): S120
- PPP1R12A (protein phosphatase 1 regulatory subunit 12A): T637
- PRRC2A (proline rich coiled-coil 2A): S456
- FKBP15 (FKBP prolyl isomerase family member 15): S946
- DYNC1H1 (dynein cytoplasmic 1 heavy chain 1): S4368; T3081
- PALLD (palladin, cytoskeletal associated protein): S479
- CAST (calpastatin): S449
- AIFM1 (apoptosis inducing factor mitochondria associated 1): S112
- ZFC3H1 (zinc finger C3H1-type containing): S42
- CDC42EP4 (CDC42 effector protein 4): S239
- KRT18 (keratin 18): S93
- JPT2 (Jupiter microtubule associated homolog 2): S45
- EIF2A (eukaryotic translation initiation factor 2A): S501
- CCT2 (chaperonin containing TCP1 subunit 2): T474
- IMPDH2 (inosine monophosphate dehydrogenase 2): S416
- CNOT2 (CCR4-NOT transcription complex subunit 2): S242
- RPL19 (ribosomal protein L19): S13
- RPS7 (ribosomal protein S7): S119; T121
- CCT5 (chaperonin containing TCP1 subunit 5): S51
- RBM14 (RNA binding motif protein 14): S618; S623
- DDX17 (DEAD-box helicase 17): S593; S492
- KPNA2 (karyopherin subunit alpha 2): T73
- CAPZB (capping actin protein of muscle Z-line subunit beta): T186
- DNAJC5 (DnaJ heat shock protein family (Hsp40) member C5): S10
- CMPK1 (cytidine/uridine monophosphate kinase 1): S180
- TBC1D5 (TBC1 domain family member 5): S44
- HDGF (heparin binding growth factor): S83; S107
- SERBP1 (SERPINE1 mRNA binding protein 1): S197; S199
- CTNND1 (catenin delta 1): S861
- MASTL (microtubule associated serine/threonine kinase like): S552
- PABPC1 (poly(A) binding protein cytoplasmic 1): T379
- CALD1 (caldesmon 1): S123
- TRIP10 (thyroid hormone receptor interactor 10): S298
- SF3A2 (splicing factor 3a subunit 2): S153
- SRSF10 (serine and arginine rich splicing factor 10): S133
- CAT (catalase): S515; S517; T511
- PHGDH (phosphoglycerate dehydrogenase): T78
- EIF1 (eukaryotic translation initiation factor 1): T43
- ATF2 (activating transcription factor 2): S62
- NDRG3 (NDRG family member 3): S245; T240
